Organism: Homo sapiens
Source: Harmonizome dataset GeneSigDB Published Gene Signatures
Set type: PubMedID
Association: gene-PubMedID associations by PubMedID of publication reporting gene signature
Measurement: association by data aggregation

Genes (17):
IGKC RUNX2 SELL BLNK CCR1 BST2 CYP7B1 HPSE KDR TCF4 SNX18 SPIB IL7R PTPRF CD209 ATP1B1 LEFTY1

Set: 20679228-TableS5
Study: PMID:20679228
Link: http://genesigdb.org/genesigdb/signaturedetail.jsp?signatureId=20679228-TableS5
